Disorder of purine metabolism
Homo sapiens, DisGeNET, all sources

UMLS: C0268104
Class: Disease or Syndrome

Score below 0.1, mostly text-mined (7):
HPRT1, APRT, PFKM, PGAM2, SCN4A, HNF1B, UMOD
